somite specification (GO:0001757)
Danio rerio, FishEnrichr library GO Biological Process GeneRIF Predicted zscore

Set type: genes predicted for the term from their co-expression with genes already linked to it

Genes (104):
- ssrp1a (structure specific recognition protein 1a)
- cemip2 (cell migration inducing hyaluronidase 2)
- lamb1a (laminin subunit beta 1a)
- her1 (hairy-related 1)
- meox1 (mesenchyme homeobox 1)
- nog1 (noggin 1)
- cdkn1ca (cyclin dependent kinase inhibitor 1Ca)
- rax (retina and anterior neural fold homeobox)
- cyp2aa9 (cytochrome P450, family 2, subfamily AA, polypeptide 9)
- fgf3 (fibroblast growth factor 3)
- dpy30 (dpy-30 histone methyltransferase complex regulatory subunit)
- zeb1b (zinc finger E-box binding homeobox 1b)
- celf1 (cugbp, Elav-like family member 1)
- greb1 (growth regulating estrogen receptor binding 1)
- tmem88a (transmembrane protein 88 a)
- dlc (deltaC)
- dbx1b (developing brain homeobox 1b)
- cldn5a (claudin 5a)
- pitx3 (paired-like homeodomain 3)
- cdh2 (cadherin 2, type 1, N-cadherin (neuronal))
- cyp26c1 (cytochrome P450 family 26 subfamily C member 1)
- pes1 (pescadillo ribosomal biogenesis factor 1)
- wls (Wnt ligand secretion mediator)
- gpc4 (glypican 4)
- her12 (hairy-related 12)
- serpinh1b (serpin peptidase inhibitor, clade H (heat shock protein 47), member 1b)
- nop10 (NOP10 ribonucleoprotein homolog (yeast))
- meis3 (myeloid ecotropic viral integration site 3)
- fzd7a (frizzled class receptor 7a)
- hdac1 (histone deacetylase 1)
- ybx1 (Y box binding protein 1)
- foxa2 (forkhead box A2)
- smo (smoothened, frizzled class receptor)
- cdx4 (caudal type homeobox 4)
- psenen (presenilin enhancer, gamma-secretase subunit)
- gli2b (GLI family zinc finger 2b)
- ripply1 (ripply transcriptional repressor 1)
- snai1b (snail family zinc finger 1b)
- metap2b (methionyl aminopeptidase 2b)
- gli1 (GLI family zinc finger 1)
- sulf1 (sulfatase 1)
- her8a (hairy-related 8a)
- qkia (QKI, KH domain containing, RNA binding a)
- her2 (hairy-related 2)
- gar1 (GAR1 ribonucleoprotein)
- myf5 (myogenic factor 5)
- jam3b (junctional adhesion molecule 3b)
- hoxd4a (homeobox D4a)
- efnb2b (ephrin B2b)
- plod1a (procollagen-lysine, 2-oxoglutarate 5-dioxygenase 1a)
- gata2a (GATA binding protein 2a)
- selenoh (selenoprotein H)
- selenon (selenoprotein N)
- amotl2a (angiomotin like 2a)
- fgf4 (fibroblast growth factor 4)
- ajuba (ajuba LIM protein)
- ephb4b (eph receptor B4b)
- fbl (fibrillarin rRNA 2'-O-methyltransferase)
- nkx6-2 (NK6 homeobox 2)
- zbtb16a (zinc finger and BTB domain containing 16a)
- igf2bp1 (insulin like growth factor 2 mRNA binding protein 1)
- cdk1 (cyclin dependent kinase 1)
- fgf8a (fibroblast growth factor 8a)
- alcamb (activated leukocyte cell adhesion molecule b)
- cad (carbamoyl-phosphate synthetase 2, aspartate transcarbamylase, and dihydroorotase)
- cers2b (ceramide synthase 2b)
- hoxb1a (homeobox B1a)
- lft1 (lefty1)
- foxc1a (forkhead box C1a)
- dld (deltaD)
- ewsr1a (EWS RNA binding protein 1a)
- nkx2.7 (NK2 transcription factor related 7)
- ruvbl2 (RuvB-like AAA ATPase 2)
- hes3 (hes family bHLH transcription factor 3)
- ryk (receptor like tyrosine kinase)
- lama1 (laminin subunit alpha 1)
- dla (deltaA)
- utp25 (UTP25 small subunit processor component)
- wnt3a (wingless-type MMTV integration site family, member 3A)
- arf1 (ARF GTPase 1)
- yap1 (Yes1 associated transcriptional regulator)
- sec31a (SEC31 homolog A, COPII coat complex component)
- wnt5b (wingless-type MMTV integration site family, member 5b)
- hspb1 (heat shock protein family B (small) member 1)
- fbn3 (fibrillin 3)
- ccndx (cyclin Dx)
- olig4 (oligodendrocyte transcription factor 4)
- gli2a (GLI family zinc finger 2a)
- pard6gb (par-6 family cell polarity regulator gamma b)
- hes6 (hes family bHLH transcription factor 6)
- pcna (proliferating cell nuclear antigen)
- carm1 (coactivator associated arginine methyltransferase 1)
- flt4 (fms related receptor tyrosine kinase 4)
- sae1 (SUMO1 activating enzyme subunit 1)
- hoxc9a (homeobox C9a)
- apela (apelin receptor early endogenous ligand)
- crabp2b (cellular retinoic acid binding protein 2, b)
- vangl2 (VANGL planar cell polarity protein 2)
- frem1b (Fras1 related extracellular matrix 1b)
- msgn1 (mesogenin 1)
- dhfr (dihydrofolate reductase)
- neurog1 (neurogenin 1)
- foxi1 (forkhead box i1)
- epha4a (eph receptor A4a)
